Organism: Homo sapiens
Source: Enrichr library Rummagene transcription factors
Set type: gene sets mined from supplementary tables of open-access papers
Resource: https://rummagene.com/

Genes (992):
ABCA5, ABCC10, ABLIM3, ACOT11, ACOX1, ACP2, ACSL1, ADAMTS8, ADAMTSL2, ADARB1, ADD1, ADGRE2, ADGRE5, ADGRG6, ADORA1, ADPRHL1, AFDN, AGER, AGFG1, AGPAT3, AGRN, AHI1, AHSA1, AIMP1, AK4,
AK4P3, AKAP13, AKAP6, AKAP9, AKR1C1, AKR1C2, AKR1C3, AKR1C4, ALDH4A1, ALDH5A1, ALDH6A1, ALDH8A1, ALDH9A1, ALDOC, ALG10, ALG10B, ALG3, ALKBH2, AMD1, AMPH, ANKMY2, ANKRD33B, ANO8, ANXA4, AP1M2,
APOA2, APOM, ARHGAP27, ARHGAP42, ARHGDIB, ARHGEF19, ARHGEF3, ARL2BP, ARMC8, ARPC1B, ARPC4, ASAP3, ASCL2, ASH2L, ATF4, ATF6B, ATP13A4, ATP1A4, ATP5MC3, ATP5MK, ATP6V0A1, ATP9A, ATXN7, ATXN7L2, ATXN7L3B,
AUTS2, AXIN2, AZIN2, B3GALT9, B3GNT5, B3GNT8, B4GALNT4, BAG3, BAK1, BAZ2A, BBS5, BCL2L15, BICD2, BIN1, BMP1, BNIPL, BPI, BRME1, BSCL2, BTBD7, BTG2, BUD31, C4A, C4B, C4B_2,
CA11, CA4, CA8, CACNA1E, CACNA1I, CACNB3, CACNG6, CACUL1, CAMK1D, CAPRIN1, CASP8AP2, CAVIN2, CBL, CC2D2A, CCDC107, CCDC122, CCDC138, CCDC141, CCDC170, CCDC171, CCDC93, CCHCR1, CCNB1, CCNE2, CCNG1,
CCNYL1, CCNYL2, CCNYL3, CCR1, CCR3, CCR6, CCS, CD244, CD300C, CD34, CD44, CD72, CD79B, CD83, CDC20, CDC37, CDC42SE2, CDCA7, CDH1, CDK17, CDK19, CDKN2A, CEACAM1, CEACAM5, CEACAM6,
CEACAM7, CELF2, CEP70, CEP83, CFAP161, CFAP92, CHAF1B, CHMP2A, CHST8, CITED2, CLCN3, CLDND1, CLEC11A, CLEC1B, CLEC2L, CLIP1, CLPX, CLUH, CNN3, CNPY3, COA4, COL15A1, COMMD7, COPA, COX6B1,
CPOX, CRACR2B, CRBN, CREM, CRISPLD2, CRK, CRKL, CRTAP, CRYBG1, CSDC2, CSTF1, CTBP1, CTDSPL, CTNNB1, CTSD, CTSZ, CUL2, CXCR6, CYB5R4, CYBRD1, CYP21A1P, CYP21A2, CYREN, CYTH4, DAG1,
DBT, DCAF11, DCAF8, DCPH1, DDB2, DDHD2, DDX11, DDX11L8, DDX12P, DEF6, DENND1A, DENND1B, DEPP1, DGKE, DGKZ, DHRS13, DHRS4, DHRS4L1, DHRS4L2, DHRS7, DIABLO, DIAPH1, DLK2, DMRTC2, DNAAF9,
DNAH7, DNM3, DNPH1, DOK6, DPM2, DPP9, DPY19L4, DRD4, DSC1, DTX3, DUS3L, DUSP4, DUSP8, DYRK1A, DYRK1B, EBAG9, EBF4, EDN3, EED, EEF2KMT, EFCAB12, EFCAB8, EFHD1, EFL1, EFNA5,
EGFL8, EGLN3, EIF2A, EIF2B2, EIF3E, ELANE, ELOVL5, ENC1, ENDOV, ENTPD5, EPHB1, EPHX4, ERCC4, ERCC6L2, ERICH1, ESD, ESPN, ESS2, ETF1, EXOC3, EXOSC5, EYA2, FAF2, FAH, FAM170B,
FAM171A1, FAM193A, FAM209A, FAM209B, FAM219B, FAM221A, FAM43A, FAM50B, FAM86B1, FAM86B2, FANCG, FBXO45, FBXW2, FBXW8, FCER1G, FCF1, FCGR2A, FCRL3, FCRL5, FERMT3, FEZ1, FGD6, FGL2, FHL1, FHOD3,
FIGNL2, FLOT2, FLVCR2, FN1, FN3K, FXR2, G3BP2, GAB3, GABARAPL1, GABARAPL3, GALK1, GALNT10, GALNT14, GBA2, GCA, GCLC, GDF11, GEMIN7, GFUS, GGA1, GIMAP8, GLS2, GLT8D1, GNA15, GNB4,
GNG11, GNG2, GNL3, GOLGA7, GOLGB1, GPAT2, GPER1, GPN1, GPR146, GPR15, GPR161, GPSM2, GPX2, GSPT1, GSS, GSTO1, GTF2E2, GTF2H2, GTF2H2C, GTF2H2C_2, GTF3A, GTPBP2, GUCA1B, GUCY1A1, GXYLT1,
GYPA, GYPB, GYPE, GZMK, H1-10, H2AZ2, H3-3A, H3-5, HAP1, HAUS8, HDHD3, HECW2, HERC6, HHIPL1, HIKESHI, HLA-DOA, HLA-DRB1, HLA-DRB3, HLA-DRB4, HLA-DRB5, HLCS, HMGXB3, HNRNPUL1, HNRNPUL2, HOPX,
HS1BP3, HSD17B13, HSP90AA1, HSP90AA4P, HSPH1, HUS1, HVCN1, HYAL3, IBA57, ICAM5, ICE1, IER3, IFFO2, IGFBP4, IGFBP7, IL4R, IL6R, IL7R, ILF3, INCENP, INMT, IRF8, ITK, ITPK1, ITPR3,
JKAMP, JPT1, JUNB, KANK1, KARS1, KCNA2, KCNC3, KCNH2, KCTD5, KDM1A, KGD4, KIF1B, KISS1R, KLC3, KLF6, KLHDC8B, KLHDC9, KLHL14, KLHL24, KRT5, KRTAP29-1, KRTCAP3, KSR1, KY, LAMA5,
LANCL2, LDLR, LDLRAP1, LEAP2, LGALS1, LGALS12, LGALS3BP, LGALS9, LGALS9B, LGALS9C, LITAF, LMO4, LMO7, LNX2, LPCAT3, LPXN, LRCOL1, LRFN2, LRP3, LRP6, LRRC8B, LRRK1, LRRK2, LRSAM1, LTV1,
LXN, LY6G5C, LY9, LZTFL1, M1AP, MALSU1, MANEA, MAP2K4, MAP3K4, MAPK11, MAPK8IP1, MAPK9, MARCHF1, MARCHF3, MARCHF7, MARK4, MARS2, MBD4, MBNL1, MCCC1, MCFD2, MCM3AP, MCOLN3, MCTP2, MCUB,
MECOM, MED24, MEF2A, METAP1, MFSD6, MGRN1, MGST1, MGST3, MICALL1, MITF, MLC1, MLF1, MLLT11, MMACHC, MMP8, MNDA, MON1A, MORC2, MPDU1, MPHOSPH6, MPO, MROH7, MROH8, MRPL48, MRPL52,
MRPL58, MRPS18A, MRPS23, MRPS25, MSANTD4, MSH3, MSTO1, MTF1, MTHFSD, MTLN, MYADM, MYCT1, MYL4, MYLK4, MYO15A, MYO5A, MYO7A, MYOM1, NAB1, NABP1, NACA, NAGA, NAMPT, NANOS3, NAPEPLD,
NAPSA, NCAM1, NDUFAF1, NDUFAF4, NDUFAF5, NDUFAF6, NDUFB6, NEIL2, NEK4, NEMP2, NENF, NEU1, NEURL1, NEXN, NFAT5, NHERF1, NHLH1, NIBAN2, NIT1, NKD1, NKIRAS1, NMI, NOD2, NOPCHAP1, NPAT,
NPEPPS, NPTXR, NR2C1, NRF1, NRGN, NRN1, NSMCE2, NTNG1, NUBPL, NUDT12, NUDT5, NUDT7, NUP210, NUP210L, OAZ3, OBSCN, OPLAH, OR10AD1, OTUB1, P2RY12, PABPC1, PABPC3, PADI4, PAFAH1B2, PAICS,
PALD1, PALS2, PAQR3, PARK7, PARP3, PATJ, PBX2, PDCD1, PDE1B, PDE6C, PDGFC, PDLIM1, PDS5A, PEA15, PEF1, PELI2, PGAM1, PGAM4, PGAP2, PGF, PHF21A, PHLDA3, PHYKPL, PI4K2A, PIAS1,
PICK1, PIGS, PIK3AP1, PIK3C3, PIM1, PIP5K1A, PITPNB, PKD1L1, PKHD1L1, PLAAT5, PLB1, PLCB1, PLEKHG2, PLEKHM1, PLOD2, PLPP1, PLS1, PLSCR3, PLTP, PLXNB2, PMEPA1, PMPCA, PNPT1, POLR1E, POLR2J,
POLR2J2, POLR2J3, POLR3G, PON2, POP7, PPBP, PPHLN1, PPM1G, PPOX, PPP1CB, PPP1CC, PPP1R16B, PPP1R37, PPP2R2A, PPP4R4, PRDM5, PRDX6, PRKAR2A, PROX2, PRR7, PRSS33, PRSS35, PSD3, PSG1, PSG3,
PSG4, PSG6, PSG7, PSG8, PSG9, PSIP1, PSMC5, PSMD13, PSMD3, PSMD5, PSME3IP1, PSMG3, PTBP3, PTCRA, PTDSS2, PTGES3, PTGR1, PTPDC1, PTPRJ, PTRH2, PTX4, PVALB, PWWP2A, PWWP3A, PYHIN1,
QDPR, QPCT, RAB19, RAB24, RAB27B, RABL2A, RABL2B, RAD51B, RALB, RALY, RAPGEF6, RARS2, RASGRP3, RBCK1, RBM17, RBM45, RBM47, RCC1, RCN1, RCOR1, RCOR3, RCVRN, RDH13, RELL2, REM2,
REPIN1, REST, RETREG3, REXO5, RFTN2, RGS12, RGS16, RGS6, RHBDD2, RHCE, RHD, RINL, RMC1, RMI1, RNASEH2B, RNF114, RNF121, RNF122, RNF181, RNF39, RNF5, RNFT2, RNH1, RORC, RPGRIP1,
RPL17, RPL31, RPL9, RPS19, RPS6KL1, RRAGD, RRBP1, RREB1, RSPO4, RSRP1, RTL6, RUVBL1, RWDD4, S100A8, S100B, SAMHD1, SARS1, SASS6, SAYSD1, SBNO2, SCAMP1, SCARA5, SCGB1C1, SCGB1C2, SCRN1,
SCRN2, SCYL1, SEC16A, SEC24B, SEL1L, SELP, SEMA3A, SENP6, SERPINA1, SETD4, SEZ6L, SFRP5, SGIP1, SGPL1, SHE, SHKBP1, SHLD3, SIRT2, SIRT3, SKA2, SKIC8, SLC19A2, SLC24A4, SLC25A15, SLC25A16,
SLC26A5, SLC29A1, SLC30A9, SLC35A1, SLC35A4, SLC36A4, SLC38A12, SLC39A14, SLC4A10, SLC4A11, SLC61A1, SMAD3, SMAD4, SMAD5, SMARCD3, SMG8, SMIM12, SMIM20, SNTG2, SNX14, SNX17, SNX27, SOX15, SOX6, SP100,
SPART, SPATA32, SPCS2, SPDL1, SPHK1, SPNS2, SPRY1, SRD5A3, SREK1IP1, SRP72, SRPK1, SSR1, ST3GAL4, STAT5A, STBD1, STK31, STK36, SUCO, SUPT4H1, SUPT7L, SUSD2, SYN3, SYNM, SYT3, TAFA1,
TANC2, TANK, TAPBPL, TARBP1, TBC1D10A, TBC1D23, TBC1D8, TBCK, TBX19, TBXAS1, TCEA2, TDRD7, TEK, TENM4, TENT4A, TENT4B, TENT5A, TESK2, TFB2M, TFF3, TFIP11, TFRC, THOC5, THOC7, TIAL1,
TICAM1, TIGAR, TIMCC, TKT, TLCD3A, TLE2, TLE3, TLN1, TM9SF4, TMED9, TMEM120A, TMEM132D, TMEM181, TMEM183A, TMEM183BP, TMEM217, TMEM217B, TMEM222, TMEM237, TMEM273, TMEM40, TMEM59, TMEM88, TMPPE, TNF,
TNFRSF11A, TNK1, TNXA, TNXB, TOGARAM2, TOPBP1, TOPORS, TOX4, TP53, TP53BP2, TPD52L2, TPGS2, TPR, TPRA1, TPRG1L, TRAPPC11, TRAPPC3L, TRIB2, TRIM28, TRIM32, TRIM41, TRIM43, TRIM43B, TRIM49, TRIM49B,
TRIM49C, TRIM49D1, TRIM49D2, TRIM51, TRIM51G, TRIM64, TRIM64B, TRIM64C, TRIM77, TRMT112, TRMT2A, TRPC3, TRPM7, TSC1, TSEN54, TSLIG3A, TSPAN3, TSPAN31, TSSK4, TTC23, TTC5, TTC7A, TTC9C, TUBB6, TUSC3,
TYMP, U2AF2, UAP1, UBAC1, UBAC2, UBASH3A, UBB, UBC, UBE2M, UBE3C, UBE4B, UBR1, UBXN2B, UBXN7, UCHL3, UFD1, UNC13D, USP1, USP3, USP31, USP4, USP53, VAMP4, VAPA, VCL,
VKORC1L1, VMA12, VPS26B, VPS37A, VPS53, VWCE, VWDE, WAC, WASHC5, WDR6, WDR77, WDSUB1, WSCD1, XKR8, XRCC1, XRCC2, YEATS2, YES1, YIPF4, YPEL3, YWHAE, YWHAH, ZBTB7B, ZCRB1, ZDHHC17,
ZDHHC8, ZFAT, ZFP14, ZFYVE27, ZMYM4, ZNF160, ZNF292, ZNF329, ZNF335, ZNF341, ZNF347, ZNF420, ZNF473, ZNF665, ZNF791, ZSCAN18, ZSCAN22

Gene set: PMC9235320-mmc2.xlsx-ST9 eQTL-MR-results-Supplementary Table 9A The Effects Of Whole Blood Transcripts On COVID-19 Severity With Suggestive Mendelian Randomization Evidence P 0 05 Using Genomicc Data NR3C2
Study: PMC9235320
